microRNA: hsa-miR-33a
Species: Homo sapiens
Database: miRecords validated targets

Validated targets (1):
- ABCA1 (ATP binding cassette subfamily A member 1): PMID 20466882
